GO term: zinc ion sequestering activity
Species: Rattus norvegicus
Database: Gene Ontology annotations
Description: Binding to a zinc ion to prevent it from interacting with other partners or to inhibit its localization to the area of the cell or complex where it is active.
Identifier: GO:0140486
Parent terms: is a metal ion sequestering activity
Aspect: molecular function
Evidence codes: IEA electronic annotation; ISO sequence orthology

Genes annotated directly (1):
- Slc39a4 (solute carrier family 39 member 4): enables, IEA; ISO
